anemia
Homo sapiens, Harmonizome dataset HPO Gene-Disease Associations

A reduction in the number of circulating erythrocytes or in the quantity of hemoglobin. (Experimental Factor Ontology, EFO_0004272)

Link: http://compbio.charite.de/hpoweb/showterm?id=HP:0001903
Set type: phenotype
Association: gene-phenotype associations by mapping disease genes to disease phenotypes
Measurement: association by data aggregation

Genes (305):
AASS, ABCA1, ABCB7, ABCD4, ABCG5, ABCG8, ACAD8, ACVR1, ACVRL1, ADA, ADA2, ADAMTS13, ADAR, AGGF1, AIRE, AK1, AK2, AKT1, ALAD, ALAS2, ALDOA, ALPL, AMN, ANK1, ANKRD11,
APOA1, ATP7B, ATRX, BCL11A, BMPR1A, BPGM, BRCA2, BRIP1, BTK, CA2, CASP10, CASR, CBLIF, CD19, CD3G, CD40LG, CD59, CD81, CDAN1, CDIN1, CHD7, CISD2, CLCN7, COA5, COL4A1,
COL7A1, COQ2, COX10, COX14, COX20, COX4I2, COX6B1, CP, CPOX, CR2, CTC1, CTSK, CUBN, DCLRE1C, DGKE, DHFR, DKC1, DNAJC19, DNMT3B, DST, ELANE, ENG, EPB41, EPB42, EPCAM,
ERCC4, ERCC6L2, EWSR1, FAM111A, FANCA, FANCB, FANCC, FANCD2, FANCE, FANCF, FANCG, FANCI, FANCL, FANCM, FARS2, FAS, FASLG, FASTKD2, FECH, FERMT1, FERMT3, FMO3, FOXP3, FTCD, G6PC3,
G6PD, GALT, GATA1, GBA1, GCLC, GDF2, GLA, GLRX5, GP1BA, GPI, GPX1, GSR, GSS, HBA1, HBA2, HBB, HBD, HBG1, HBG2, HK1, HLA-B, HMOX1, HOXA11, HPGD, HPRT1,
ICOS, IDH1, IDH2, IFT140, IGHV4-34, IL12B, IL2RG, IL7R, IRX5, ISCU, ITGA2B, ITGB3, ITGB4, ITK, KIT, KLF1, KLLN, KMT2D, KRAS, KRT14, LCAT, LCRB, LIG4, LIPA, LMBRD1,
LPIN2, LRBA, LRRFIP2, LYRM7, LYST, MLH1, MLH3, MLX, MMAA, MMAB, MMACHC, MMADHC, MMP1, MMUT, MPL, MS4A1, MSH2, MSH6, MTR, MTRR, MUC1, MVK, MYD88, NBN, NFKB2,
NHEJ1, NHP2, NLRP3, NME1, NOD2, NOP10, NPHP1, NPHP4, NSUN2, NT5C3A, OCRL, PALB2, PCCA, PCCB, PCNT, PDGFRA, PEPD, PET100, PFKM, PGK1, PGM3, PHGDH, PIEZO1, PIGT, PIK3CA,
PKLR, PLEC, PMS1, PMS2, PNP, PNPO, PRF1, PRKAR1A, PRKCD, PSAP, PSMB8, PTEN, PTH1R, PUS1, RAD51C, RAG1, RAG2, RBM8A, RECQL4, REN, RHAG, RMRP, RPL11, RPL15, RPL26,
RPL35A, RPL5, RPS10, RPS14, RPS17, RPS19, RPS24, RPS26, RPS29, RPS7, RTEL1, SARS2, SBDS, SCARB2, SDHA, SDHB, SDHC, SDHD, SEC23B, SFXN4, SH2D1A, SLC11A2, SLC19A2, SLC25A38, SLC46A1,
SLC4A1, SLC7A7, SLCO2A1, SLX4, SMAD4, SMARCAL1, SMPD1, SNX10, SPTA1, SPTB, SRD5A3, STEAP3, STIM1, STING1, STK11, STOM, STX11, TACO1, TBCE, TBXAS1, TCIRG1, TCN2, TERC, TERT, TF,
TGFB1, TGFBR2, TINF2, TMEM67, TMPRSS6, TNFRSF11A, TNFRSF13B, TNFRSF13C, TNFSF11, TNFSF12, TPI1, TREX1, UBR1, UMPS, UNC13D, UROD, UROS, USB1, VIPAS39, VPS33B, VPS45, WAS, WFS1, WIPF1, WRAP53,
WT1, XIAP, YARS2, ZBTB20, ZBTB24
